Organism: Homo sapiens
Source: Harmonizome dataset NURSA Protein-Protein Interactions
Set type: interacting protein
Association: protein-protein associations by co-occurrence of proteins in complexes recovered using IP-MS
Measurement: protein complex by immuno-precipitation followed by mass spectrometry

Genes (5):
CTBP2, CTBP1, UBQLN1, PGAM5, METTL3

Set: ZEB1
zinc finger E-box binding homeobox 1. This gene encodes a zinc finger transcription factor. The encoded protein likely plays a role in transcriptional repression of interleukin 2. Mutations in this gene have been associated with posterior polymorphous corneal dystrophy-3 and late-onset Fuchs endothelial corneal dystrophy. Alternatively spliced transcript variants encoding different isoforms have been described.[provided by RefSeq, Mar 2010] (NCBI Entrez Gene Database, 6935)
Link: http://www.ncbi.nlm.nih.gov/gene/6935
